Organism: Mus musculus
Source: miEAA, TransmiR Transcription factors precursor

microRNAs (5):
mmu-mir-702, mmu-mir-203b, mmu-mir-21a, mmu-mir-203, mmu-mir-6236

microRNA set: Grhl3
